Transcription factor: ARNT (aryl hydrocarbon receptor nuclear translocator) (part 1 of 7)
Species: Homo sapiens
Database: UniBind robust binding sites
Method: ChIP-seq peaks with a well-placed motif match, within 1000 bases of a transcription start site; from most of the collection's experiments

Genes with a site, most supported first (17566):
GAPDH, NARF, NARF-AS2, AL161937.1, LINC01275, ENSG00000159216, LRP2BP, ANKRD37, ENO1, ENO1-AS1, ENKUR, P4HA1, LINC02709, LDHA, PPP1R14B, PPP1R14B-AS1, ENSG00000255966, APOLD1, SRSF9, LINC02985, RN7SL346P, ALKBH5, KDM4B, ANGPTL4, RRM2,
KDM3A, TNS1, CLDN14-AS1, ENSG00000289221, PDXK, BHLHE40, GBE1, ENSG00000289385, AC123595.1, AC123595.2, TNIP1, ENSG00000289970, ZNF292, LOC124901355, PNRC1, ARID1B, AC083843.2, ENSG00000289405, LY6K, ENSG00000289123, ENSG00000227634, TAF12, AL360012.1, RNU11, SMAP2,
ZFYVE9, JAK1, ENSG00000288804, AK4, RNVU1-21, MIR5087, RIT1, CDC73, PPFIA4, LOC124902532, ENSG00000289994, ENSG00000285988, DDIT4, DDIT4-AS1, POFUT4, ENSG00000279689, PPP1R3C, RRP12, PGAM1, SCD, ENSG00000231188, OLMALINC, ENSG00000289301, MXI1, DEAF1,
PSMA1, ENSG00000256206, NAT10, FADS2, SLC25A45, ENSG00000290057, NEAT1, B4GAT1, B4GAT1-DT, ETS1, MIR6090, MAGOHB, NUP58, AL590787.1, AJUBA, HIF1A-AS3, LOC646548, AC004817.3, RNU5A-1, RNU5B-1, MAP2K1, PKM, CLK3, AC100835.1, MPI,
ENSG00000254779, LOC105370947, ENSG00000291159, ENSG00000286505, AC106028.2, AC106028.4, LINC02348, ENSG00000278987, TFAP4, ALDOA, AC093512.1, NOL3, KCTD11, MGAT5B, WDR45B, ENSG00000279613, ENSG00000266955, RNMT, MIMS1, DTNA, TMEM259, DPP9, ICAM1, RAVER1, AC114271.1,
FBXO17, SERTAD1, AC010271.2, ID2, FOSL2, CYP1B1, CYP1B1-AS1, SRSF7, GEMIN6, LINC01291, LOC105373496, SMPD4BP, MZT2A, RND3, ENSG00000224490, PDK1, ENSG00000225205, HSPD1, CTDSP1, AC021016.3, GPCPD1, ENSG00000279253, ENSG00000273812, ENSG00000289634, TRIOBP,
BHLHE40-AS1, NGLY1, OXSM, CSRNP1, AC092053.2, PFKFB4, NCKIPSD, CPOX, PLOD2, ENSG00000289885, ENSG00000240875, LINC02026, HES1, PAICS, CCNG2, FAM13A, SPRY1, TMEM144, SAP30-DT, PAM, NREP, TMED7, TMED7-TICAM2, LOX, VDAC1,
AC008608.2, VTRNA1-3, LINC01411, TBC1D9B, LINC01011, LINC00336, SCIRT, EEF1A1, RNU6-117P, LOC105377940, LINC02541, RNF217, HILPDA, HILPDA-AS1, ENSG00000273184, NRF1, AC078846.1, ZC3HAV1L, INSIG1, INSIG1-DT, LOC389602, PPP1R3B, TNFRSF10D, STC1, LINC03042,
SPIDR, SNAPC3, MSANTD3, MIR181A2HG, NIBAN2, STXBP1, LINC01503, AL353803.4, ENSG00000236658, TBL1X, SSU72, SSU72-AS1, KCNAB2, NPHP4, PER3, LZIC, NMNAT1, AL357140.2, KIF1B, SRM, CLCN6, MTHFR, ENSG00000288927, AC254633.1, PRDM2,
FAM131C, PINK1, MIR6084, EPHB2, PNRC2, ENSG00000289452, PPP1R8, ENSG00000286433, PTP4A2, LOC128031832, KHDRBS1, SYNC, PHC2, AGO1, MNMIP1, AKIRIN1, PABPC4, TRIT1, RLF, SLC2A1, SLC2A1-DT, AC099795.1, IPO13, ENSG00000288573, DMAP1,
RNU5F-1, CDKN2C, GLIS1, LOC101926907, ENSG00000290013, LINC02777, HSD52, NFIA, AL513166.1, PKN2, PKN2-AS1, EEIG2, AMPD2, AHCYL1, LAMTOR5, LAMTOR5-AS1, RSBN1, AL137856.1, RNVU1-15, RNVU1-14, AC245014.3, HJV, RNVU1-6, ENSG00000233396, AC239799.2,
RNVU1-8, BCL9, RNVU1-27, CIART, ENSG00000289041, S100A16, ILF2, MUC1, LMNA, CRABP2, KIRREL1, ENSG00000279430, AL592295.4, AL592295.5, FAM78B, POU2F1, ENSG00000272205, ENSG00000230124, IVNS1ABP, ENSG00000273004, PLA2G4A, DENND1B, NEK7, ENSG00000228288, AC098934.4,
KLHL12, ENSG00000224671, ENSG00000203706, HHAT, KCNH1, ENSG00000234233, EPRS1, CAPN2, DEGS1, GUK1, IBA57, IBA57-DT, RNF187, ENSG00000279306, URB2, TAF5L, GALNT2, EGLN1, TSNAX, TSNAX-DT, TSNAX-DISC1, ENSG00000287856, RPS15P2, AL355472.2, IRF2BP2,
LINC01132, LINC01348, TOMM20, LGALS8, LGALS8-AS1, COX20, BX323046.2, PFKP, KLF6, ENSG00000288755, RBM17, LINC00707, PROSER2, ENSG00000235410, FAM171A1, MLLT10, BMI1, OTUD1, AL512603.2, KIAA1217, EPC1, ENSG00000233825, NRP1, ZNF33A, ZNF37A,
ENSG00000283930, ENSG00000290535, SEPTIN7P9, NCOA4, REEP3, CTNNA3, HERC4, DDX50, LRRC20, PPP3CB, PPP3CB-AS1, VDAC2, ZNF503, ZNF503-AS2, ENSG00000272692, ZMIZ1-AS1, ENSG00000235924, ENSG00000226659, CCSER2, BMPR1A, AC067750.1, ANKRD1, PCGF5, CPEB3, MYOF,
TBC1D12, TM9SF3, LCOR, R3HCC1L, DNMBP, NDUFB8, ENSG00000255339, C10orf95-AS1, SLK, ENSG00000289744, LOC102724351, ADD3, DUSP5, ENSG00000233547, ATRNL1, MCMBP, PLEKHA1, FAM53B, FANK1, PTPRE, STK32C, LRRC27, ENSG00000226900, POLR2L, TSPAN4,
AP2A2, MOB2, CAVIN3, LOC101927825, MRPL17, DENND5A, SBF2-AS1, CTR9, TEAD1, SERGEF, LINC02742, LRP4, CLP1, RN7SKP192, SYT7, WDR74, RNU2-2, NAA40, STIP1, ENSG00000289486, SYVN1, ENSG00000278144, FAUP4, RELA, RELA-DT,
AP5B1, DRAP1, C11orf68, RIN1, SYT12, KMT5B, FCHSD2, P2RY6, PAAF1, COA4, ENSG00000255136, TPBGL, TSKU, TSKU-AS1, PCF11, SYTL2, ZC3H12C, DIXDC1, AP000757.2, FXYD2, MPZL2, ENSG00000280032, KMT2A, SORL1, ENSG00000149557,
STT3A, LINC02098, ARHGAP32, PRDM10, PRDM10-DT, SLC6A12, ITFG2-AS1, ITFG2, ENSG00000258325, TULP3, AC005906.3, TPI1, ENO2, RIMKLB, CLEC2B, GPRC5A, FAM234B, EMP1, LINC01559, H4C16, DERA, BHLHE41, AC022509.3, ENSG00000233381, KIF21A,
SLC38A4-AS1, ATF1, HOXC6, HOXC5, MYL6B, SMARCC2, AC073896.4, STAT6, R3HDM2, R3HDM2-DT, MBD6, DDIT3, CDK4, DPY19L2, TBK1, NUP107, LOC100507250, SLC35E3, RAB21, KRR1, NAP1L1, AC010201.3, BTG1, ENSG00000245904, NDUFA12,
LTA4H, PRDM4, SSH1, ATP2A2, ENSG00000289311, ALDH2, TBX3, WSB2, CIT, KDM2B, ENSG00000256742, ORAI1, CFAP251, ZCCHC8, AC127002.2, RSRC2, KNTC1, RAN, MMP17, PXMP2, POLE, ENSG00000256632, ENSG00000234685, ENSG00000262619, TNFRSF19,
PARP4, USP12, ENSG00000230641, SLC7A1, HMGB1, B3GLCT, UFM1, LINC00571, SLC25A15, WBP4, SMIM2-AS1, FNDC3A, MLNR, ENSG00000176124, FAM124A, WDFY2, SPRY2, ZIC2, ENSG00000227248, RAB20, ING1, LAMP1, ADPRHL1, ANG, RNASE4,
ENSG00000259171, PRMT5, PRMT5-DT, ENSG00000258457, ENSG00000259132, BCL2L2, KHNYN, CBLN3, HECTD1, RNU6-8, SAV1, ENSG00000289866, ENSG00000258537, ERO1A, FBXO34, FBXO34-AS1, SPTB, CHURC1-FNTB, CHURC1, FNTB, PIGH, SUSD6, SLC8A3, TTC9, TTC9-DT,
ENSG00000259115, PCNX1, AC004825.2, MIDEAS, GPATCH2L, AC016526.4, FOXN3, FOXN3-AS1, CALM1, GPR68, YY1, HSP90AA1, PPP1R13B, PPP1R13B-DT, GOLGA8A, DPH6, DPH6-DT, MEIS2, ENSG00000288808, KNL1, CTDSPL2, ENSG00000259595, SHF, AC051619.8, GALK2,
CA12, USP3, SNX1, PARP16, RAB11A, DIS3L, DIS3L-AS1, SMAD3, THSD4, CT62, ENSG00000260173, HEXA, HEXA-AS1, ENSG00000260729, ADPGK, ADPGK-AS1, CYP1A1, COX5A, PRMT2IP, PTPN9, ABHD17C, EFL1, SAXO2, HOMER2, RAMAC,
POLG, POLG-DT, IDH2, ENSG00000259685, FAM174B, NR2F2-AS1, ALDH1A3, PCSK6, MRPL28, METTL26, SSTR5, SSTR5-AS1, UBE2I, AC120498.9, HAGH, FAHD1, TNFRSF12A, CLDN6, HCFC1R1, THOC6, MEFV, TRIDDENT, EMP2, MIR193BHG, POLR3E,
IL21R, ENSG00000205534, ENSG00000279583, ZNF48, HSD3B7, VKORC1, ENSG00000255439, BCKDK, SIAH1, ADGRG1, ENSG00000259864, ENSG00000260851, CMTM4, DYNC1LI2, DYNC1LI2-DT, CARMIL2, EXOSC6, ZNF19, AC010547.2, ZNRF1, AC009054.2, CFDP1, AC009163.7, ATMIN, ENSG00000260213,
CMIP, MIR7854, CEDORA, MAP1LC3B, AC126696.1, CYBA, PIEZO1, ACSF3, ANKRD11, ANKRD11-AS2, TLCD3A, TSR1, ENSG00000289388, MED11, AC091153.4, PITPNM3, TXNDC17, KIAA0753, LOC122526780, FGF11, ENSG00000272884, RNF227, PER1, MIR4521, PMP22,
UBB, PLD6, SMCR8, TOP3A, B9D1, AC124066.1, MAPK7, AKAP10, USP22, AC068418.1, WSB1, MIR4522, ALDOC, DHRS13, ABHD15, C17orf75, CDK5R1, MYO1D, MYO1D-DT, RFFL, CCR7, AC099811.5, STAT5B, PTGES3L-AARSD1, RUNDC1,
PTGES3L, UBTF, ENSG00000228782, ENSG00000291120, KPNB1, ZNF652, ZNF652-AS1, DLX4, TOB1, TOB1-AS1, NME1-NME2, NME1, COX11, STXBP4, HLF, SRSF1, ENSG00000266086, ENSG00000279069, RNF43, ENSG00000285897, RNVU1-34, USP32, TANC2, HELZ, ENSG00000266473,
AC007448.5, C17orf58, ENSG00000227036, GPRC5C, SEPTIN9, USP36, CBX8, GAA, CHMP6, LMTK1, PVALEF, P4HB, MAFG, MILIP, GPS1, RFNG, DUS1L, FASN, CCDC57, AC132872.2, SLC16A3, SECTM1, HEXD, OGFOD3, FOXK2,
TYMS, ENSG00000176912, AP001178.1, SMCHD1, CBX3P2, RAB12, ANKRD12, NDUFV2-AS1, VAPA, AP005264.1, GATA6-AS1, AC011731.1, RIOK3, B4GALT6, AC017100.1, ENSG00000279354, SMAD7, POLI, ENSG00000277324, LINC01929, NEDD4L, AC064801.1, TIMM21, FBXO15, CNDP2,
PTGR3, FSTL3, RNU6-2, SBNO2, MBD3, DOT1L, GADD45B, TLE6, MFSD12, AC005786.2, TJP3, APBA3, MRPL54, CATSPERD, LONP1, MLLT1, KEAP1, KANK2, CCDC159, AC018761.2, TRMT1, ADGRL1, CLEC4OP, ENSG00000288618, SLC35E1,
LOC105372295, KCNN1, ARRDC2, JUND, MIR3188, GDF15, ZNF276-AS1, ENSG00000289378, CEBPA, CEBPA-DT, KCTD15, AC010504.1, WDR62, THAP8, ZNF585A, ENSG00000288919, AXL, GEMIN7, PPP1R13L, HIF3A, ODAD1, GYS1, RUVBL2, PPP2R1A, ZNF611,
ZNF581, ZNF470, ZNF470-DT, MZF1, RPL23AP79, FAM110C, TMEM18, TMEM18-DT, ENSG00000236790, ENSG00000236008, ID2-AS1, ASAP2, KLF11, ODC1, ENSG00000257135, UBXN2A, ADCY3, DTNB, AGBL5-AS1, AGBL5, BABAM2, RBKS, LTBP1, ENSG00000228262, RNU6-951P,
MTA3, KCNG3, PRKCE, PPP4R3B-DT, PPP4R3B, WDPCP, UGP2, SERTAD2, LOC105369167, PPP3R1, AC017083.1, PCBP1-AS1, PCBP1, WDR54, ENSG00000159239, C2orf81, LOC102724482, HK2, HK2-DT, GCFC2, AC005034.6, TMSB10, RNU2-63P, LOC105374852, KANSL3,
CREG2, TGFBRAP1, SLC20A1, ENSG00000237753, PAX8, DDX18, INSIG2, SFT2D3, FAM168B, GPR39, DARS1, DARS1-AS1, WDSUB1, BAZ2B-AS1, CD302, AC009961.4, GAD1, AC007405.2, GORASP2, SP3, LNPK, HOXD11, HOXD8, HOXD3, NFE2L2,
AC079305.1, IFT70A, HSPE1, HSPE1-MOB4, SPATS2L, Y_RNA, CFLAR, CASP8, FAM117B, NBEAL1, NRP2, FZD5, RPE, ANKZF1, ATG9A, AC114803.1, MRPL44, PTMA, AGAP1, TRIB3, NSFL1C, ENSG00000274949, RNF24, BFSP1, DSTN,
ZNF337, ENSG00000226465, NOL4L, DNMT3B, RNU6ATAC38P, RIPOR3-AS1, GNAS, ENSG00000225806, NELFCD, ENSG00000285091, LSM14B, ENSG00000289236, PSMA7, SS18L1, USP25, APP, MAP3K7CL, ENSG00000237945, DYRK1A, AP001437.1, AP001437.2, ETS2, BRWD1, ENSG00000255568, B3GALT5,
RIPK4, ENSG00000289513, PKNOX1, MIR6070, AP001053.1, PFKL, ITGB2, ADARB1, SSR4P1, HDHD5, HDHD5-AS1, TBX1, CRKL, YPEL1, KIAA1671, TPST2, ENSG00000275942, PITPNB, TTC28-AS1, ENSG00000277460, LOC105372988, PATZ1, ENSG00000213888, LARGE1, LARGE1-AS1,
APOL2, MYH9, LOC100506271, MICALL1, NPTXR, AL031590.1, SACK1F, TNFRSF13C, TTLL12, SULT4A1, TRMU, TBC1D22A, TRCR1, PIM3, DENND6B, BRK1, HRH1, SLC6A6, ANKRD28, NKIRAS1, NR1D2, RARB, LINC01985, PDCD6IP, PDCD6IP-DT,
OXSR1, ZBTB47, ENSG00000230084, TMEM158, MAP4, RAD54L2, SPCS1, GLT8D1, SFMBT1, ENSG00000280417, APPL1, HESX1, KCTD6, AC116036.2, PRICKLE2-AS3, ADAMTS9-AS2, MITF, EIF4E3, GPR27, ENSG00000285708, ENSG00000163602, CGGBP1, ZNF654, NFKBIZ, AC093010.2,
AC026341.1, GSK3B, LRRC58, BTNL12P, RABL3, GTF2E1, FAM162A, MIX23, WDR5B, ENSG00000242531, WDR5B-DT, HEG1, ZXDC, TPRA1, PODXL2, ENSG00000285600, UBA5, ACAD11, ENSG00000240006, STAG1, SLC25A36, U2SURP, U2SURP-AS1, DIPK2A, CP,
WWTR1-AS1, PFN2, MBNL1, MBNL1-AS1, LINC00881, ENSG00000289409, KPNA4, KRT8P12, LINC01322, SKIL, AC061708.1, FNDC3B, ENSG00000226779, TBL1XR1, ALG3, EEF1AKMT4, EEF1AKMT4-ECE2, IGF2BP2, BCL6, LPP, LPP-AS2, P3H2, P3H2-AS1, ENSG00000214145, XXYLT1,
TFRC, DRC9, LMLN, SLC26A1, CTBP1, CTBP1-DT, FAM53A, ENSG00000249673, EVC, JAKMIP1, C4orf50, JAKMIP1-DT, GRPEL1, TAPT1, TAPT1-AS1, RBPJ, KLHL5, PDS5A, RNA5SP160, IGFBP7, IGFBP7-AS1, AC111197.1, LOC100419046, STBD1, ENSG00000289515,
HNRNPD, ENSG00000272677, PLAC8, ARHGAP24, ENSG00000284968, NUDT9, HERC3, TET2, SEC24B, SEC24B-AS1, ENSG00000288685, NOCT, GAB1, SMAD1, ENSG00000151611, GLRB, TMA16, TMEM192, KLHL2, SNX25, UFSP2, CFAP96, AHRR, SLC9A3-OT1, ENSG00000225138,
LPCAT1, ENSG00000279450, PDZD2, ENSG00000248587, OSMR, ENSG00000249740, PELO-AS1, SNX18, ANKRD55-AS1, ENSG00000248884, FAM169A, ENSG00000271714, FAM174A, FAM174A-DT, WDR36, AC008572.1, FEM1C, ARL14EPL, TNFAIP8, LMNB1, LMNB1-DT, RAPGEF6, P4HA2, ENSG00000164616, TGFBI,
KDM3B, HSPA9, PAIP2, UBE2D2, NRG2, AC008438.2, ENSG00000228737, PRELID2, AFAP1L1, RNF145, ENSG00000249738, IL12B, ENSG00000254186, NPM1, MIR3912, DUSP1, LOC105377730, GPRIN1, PRR7, ENSG00000246334, DDX41, CANX, HMGB3P22, LINC01962, AC008443.9,
TRIM41, MIR4638, WRNIP1, FAM50B, PPP1R3G, SSR1, DSP, DSP-AS1, TFAP2A-AS2, ELOVL2, ELOVL2-AS1, TMEM170B, HIVEP1, PHACTR1, JARID2, ENSG00000271888, ATXN1, ENSG00000229931, DEK, C6orf62, LINC02828, ENSG00000288851, ENSG00000234816, H2BC3, H4C4,
H4C5, LOC105374988, HMGA1, BRPF3, ENSG00000246982, SRSF3, KLHDC3, MEA1, VEGFA, AL136131.3, LOC124901321, GSTA4, RN7SK, TPBG, ENSG00000286875, ME1, SYNCRIP, ENSG00000271793, PREP, ENSG00000286084, LINC02532, SNX3, ENSG00000286562, RPF2, SLC60A2,
SLC60A2-DT, CALHM6, NCOA7, SGK1, MYB, AIG1, ENSG00000276680, TFB1M, SYTL3, AL627422.2, PHF10, AL354892.1, SUN1, GET4, INTS1, PSMG3, PSMG3-AS1, EIF3B, AMZ1, SDK1, FOXK1, ENSG00000235944, ENSG00000291099, CYTH3, ENSG00000290835,
MIOS, ENSG00000272894, COXFA4, AC007029.1, ARL4A, ENSG00000271253, CRPPA, HDAC9, SNHG26, AC004549.1, CREB5, ENSG00000227014, SCRN1, MTURN, LOC105375216, ENSG00000237004, FKBP9, RALA, AC004837.4, C7orf25, LUARIS, AC004869.2, SEC61G, SEC61G-DT, NIPSNAP2,
TMEM248, POM121, FZD9, BAZ1B, VPS37D, BUD23, DNAJC30, EIF4H, CLIP2, ENSG00000287815, GTF2I, GTF2IRD2B, ENSG00000242073, POM121C, ELAPOR2, SRI, AC003092.1, AGFG2, SERPINE1, PLOD3, ZNHIT1, PRKRIP1, ENSG00000290830, ENSG00000228393, NAMPT,
NAMPT-AS1, CAV1, MET, ENSG00000004866, ST7-OT4, ST7-AS1, ENSG00000273596, ENSG00000288635, ENSG00000273571, KLF14, CYREN, AC083862.3, KIAA1549, LUC7L2, FMC1, FMC1-LUC7L2, TBXAS1, HIPK2, AC073314.1, ZNF746, CDK5, SLC4A2, PRKAG2, ENSG00000290095, GALNT11,
Metazoa_SRP, LMBR1, DLC1, PSD3, SH2D4A, INTS10, NUDT18, AC107373.2, BNIP3L, SDAD1P1, RBPMS, RBPMS-AS1, TACC1, PLEKHA2, UBE2V2, SNAI2, ENSG00000288761, LYN, ASPH, MIR4470, AC084082.1, AC021785.1, TRAM1, LACTB2-AS1, STAU2,
LINC01607, RPS5P5, RUNX1T1, CFAP418, CFAP418-AS1, RNF19A, ENSG00000253633, KLF10, LOC101927245, ENSG00000253669, CTHRC1, LRP12, ENSG00000251003, EXT1, ZHX2, ENSG00000272384, DERL1, AC068228.3, ATAD2, TMEM65, TRIB1, LOC124902026, ASAP1, NDRG1, TSNARE1,
AC134682.1, JRK, MAFA, PLEC, GRINA, RECQL4, LRRC14, LRRC24, SLC1A1, AL354707.1, KDM4C, LURAP1L-AS1, PLIN2, ELAVL2, UBE2R2, ARID3C, PHF24, UNC13B, CCDC107, RMRP, CA9, CREB3, TLN1, MIR6853, TRPM3,
GNAQ, TLE1, TLE1-DT, HNRNPK, SPIN1, LOC124902204, ENSG00000229694, LOC105379829, NFIL3, MIRLET7A1HG, PTCH1, AL133477.3, CDC14B, TSTD2, NCBP1, LOC100288416, PALM2AKAP2, LPAR1, KIAA1958, ENSG00000230185, RNF183, TMEM268, NEK6, GOLGA1, SLC25A25,
PTGES2, PTGES2-DT, GLE1, LOC124900275, RAPGEF1, RNU6ATAC, AL669970.2, TMEM250, NOTCH1, SNHG7, PHPT1, FBXW5, C8G, TUBB4B, CIMIP2A, NRARP, MID1, HCCS, HCCS-DT, PIGA, RBBP7, KLHL15, AL592164.2, PRICKLE3, TSPYL2,
PGK1, TBC1D8B, LOC101928335, SOWAHD, APLN, IRAK1, MIR718, PLXNA3, ENSG00000225880, LINC01128, ENSG00000230021, FAM41C, ENSG00000272438, AL645608.2, AL645608.4, LINC02593, SAMD11, NOC2L, KLHL17, PLEKHN1, AL645608.7, HES4, ISG15, AL645608.1, AGRN,
LOC100288175, RNF223, C1orf159, LINC01342, SDF4, B3GALT6, AL162741.1, UBE2J2, SCNN1D, ACAP3, PUSL1, AL139287.1, INTS11, CPTP, DVL1, MXRA8, AURKAIP1, CCNL2, MRPL20-AS1, VWA1, LINC01770, ATAD3B, ATAD3A, MIB2, AL691432.2,
CDK11B, FO704657.1, CDK11A, ENSG00000227775, NADK, GNB1, GNB1-DT, TMEM52, GABRD, PRKCZ, PRKCZ-DT, FAAP20, AL590822.1, SKI, LOC124903824, AL589739.1, MORN1, RER1, PEX10, AL008733.1, MEGF6, TPRG1L, AL513320.1, WRAP73, TP73,
ENSG00000227589, GFOD3P, SMIM1, LRRC47, CEP104, DFFB, C1orf174, LINC01134, AL805961.1, LINC01777, CHD5, RPL22, ENSG00000226944, RNF207, ICMT, ICMT-DT, GPR153, ACOT7, AL031848.2, HES2, ESPN, PLEKHG5, NOL9, TAS1R1, ZBTB48,
KLHL21, PHF13, THAP3, DNAJC11, ENSG00000228750, CAMTA1, ENSG00000237436, VAMP3, PARK7, ERRFI1, ENSG00000238290, SLC45A1, RERE, GPR157, MIR34AHG, LNCTAM34A, H6PD, SPSB1, BX323043.1, LINC02606, SLC25A33, TMEM201, PIK3CD, PIK3CD-AS2, CLSTN1,
CTNNBIP1, UBE4B, PGD, CENPS, CENPS-CORT, AL139424.1, DFFA, CASZ1, TARDBP, EXOSC10, ENSG00000230337, UBIAD1, DISP3, FBXO2, FBXO44, FBXO6, MAD2L2, DRAXIN, AGTRAP, C1orf167, NPPB, RNU5E-1, AL021155.5, MFN2, AL096840.2,
RPL10P17, LOC124900427, VPS13D, DHRS3, LRRC38, LOC107984918, PDPN, KAZN, TMEM51, TMEM51-AS1, FHAD1, EFHD2, LOC124903852, CASP9, DNAJC16, AGMAT, ENSG00000235084, ENSG00000237301, SPEN, SPEN-AS1, ZBTB17, CLCNKA, EPHA2, ENSG00000227959, ARHGEF19,
ENSG00000291077, CPLANE2, FBXO42, SZRD1, NECAP2, CROCCP3, RNU1-1, AL137802.2, NBPF1, CROCCP2, ENSG00000186301, BX284668.6, ENSG00000290122, MFAP2, AL049569.1, ATP13A2, ENSG00000288636, SDHB, PADI2, LINC02783, PADI3, RCC2, ENSG00000290096, ARHGEF10L, ENSG00000236648,
ACTL8, IGSF21, ENSG00000280222, MIR4695, ALDH4A1, IFFO2, UBR4, EMC1-AS1, MRTO4, EMC1, AKR7A3, SLC66A1, AKR7A2, ENSG00000158747, TMCO4, OTUD3, CAMK2N1, ENSG00000289402, CDA, KIF17, HP1BP3, EIF4G3, AL031005.2, ECE1, ALPL,
LINC02596, RAP1GAP, USP48, HSPG2, ENSG00000283234, LINC00339, LINC01635, ENSG00000289694, CDC42, ENSG00000285752, WNT4, ENSG00000285873, ENSG00000234397, ZBTB40, EPHA8, C1QC, KDM1A, TEX46, HNRNPR, ZNF436, ZNF436-AS1, TCEA3, ASAP3, E2F2, ID3,
LOC107984928, RPL11, ELOA, PITHD1, ELOA-AS1, LYPLA2, ENSG00000289835, GALE, HMGCL, FUCA1, SRSF10, MYOM3, GRHL3, RCAN3, NCMAP, ENSG00000264443, SRRM1, CLIC4, SYF2, AL031432.4, RSRP1, AL031432.3, ENSG00000261349, RHCE, MACO1,
LDLRAP1, MAN1C1, MTFR1L, AL020996.1, AUNIP, AL033528.2, PAQR7, STMN1, MIR3917, PAFAH2, PDIK1L, ZNF593, C1orf232, CEP85, SH3BGRL3, DHDDS, HMGN2, RPS6KA1, ARID1A, ENSG00000290006, PIGV, GPN2, GPATCH3, NUDC, KDF1,
TRNP1, TENT5B, SLC9A1, WDTC1, ENSG00000224311, TMEM222, MAP3K6, CD164L2, GPR3, WASF2, AHDC1, AL445490.1, FAM76A, AL020997.5, STX12, AL020997.2, THEMIS2, RPA2, SMPDL3B, XKR8, AL512288.1, EYA3, DNAJC8, ATP5IF1, ENSG00000290123,
AL353622.2, SESN2, MED18, PHACTR4, RCC1, SNHG3, ENSG00000231468, TRNAU1AP, SNHG12, SNORA44, SNORA16A, ENSG00000229388, GMEB1, YTHDF2, ENSG00000289291, AL009181.1, EPB41, SRSF4, MECR, PTPRU, LINC01756, MATN1-AS1, AL137027.1, SDC3, PUM1,
NKAIN1, SNRNP40, ZCCHC17, SERINC2, COL16A1, ADGRB2, AL354919.2, AL354919.1, AL136115.1, KPNA6, TXLNA, IQCC, ENSG00000224066, EIF3I, TMEM234, ENSG00000290045, MTMR9LP, HDAC1, MARCKSL1, AL109945.1, ENSG00000229259, ZBTB8A, RBBP4, TSLIG1, NHSL3,
S100PBP, YARS1, HPCA, RNF19B, ENSG00000278966, AK2, AZIN2, TRIM62, ZNF362, A3GALT2, MIR3605, ENSG00000233246, ZSCAN20, GJB3, AL121988.1, TMEM35B, ENSG00000284773, ZMYM6, ZMYM1, ENSG00000271741, SFPQ, ZMYM4, NCDN, KIAA0319L, C1orf216,
CLSPN, AGO4, AGO3, AL139286.2, ADPRS, COL8A2, TRAPPC3, THRAP3, LSM10, MRPS15, AL596257.1, GRIK3, ZC3H12A, LITATS1, MIR6732, MEAF6, SNIP1, GNL2, AL513220.1, RSPO1, AIRIM, CDCA8, EPHA10, MANEAL, MTF1,
ENSG00000230955, INPP5B, SF3A3, FHL3, UTP11, POU3F1, MIR3659HG, ENSG00000284623, AL354702.2, RRAGC, RRAGC-DT, MYCBP, ENSG00000273637, RHBDL2, NDUFS5, MACF1, AL035404.2, NT5C1A, HPCAL4, PPIE, BMP8B, LOC101929536, MYCL, MFSD2A, PPT1,
ZMPSTE24, ENSG00000259943, COL9A2, ZFP69B, ZFP69B-DT, ZNF684, RIMS3, NFYC, KCNQ4, CITED4, CTPS1, SCMH1, AC093151.8, SCMH1-DT, ENSG00000204060, EDN2, HIVEP3, ENSG00000287587, FOXJ3, RIMKLA, ZMYND12, PPCS, CCDC30, PPIH, YBX1,
ENSG00000285728, P3H1, C1orf50, ENSG00000283580, ERMAP, SVBP, EBNA1BP2, CFAP57, MIR6733, TMEM125, AL139289.3, ELOVL1, ENSG00000288772, HYI, HYI-AS1, PTPRF, KDM4A, ENSG00000284989, ST3GAL3, ENSG00000236200, MIR6079, ARTN, ATP6V0B, ENSG00000285649, B4GALT2,
CCDC24, LOC107984948, SLC6A9, ERI3, RNU5D-1, KIF2C, RPS8, AL592166.1, SNORD55, PLK3, DYNLT4, BTBD19, ENSG00000290041, RNU5E-6P, PTCH2, EIF2B3, UROD, HECTD3, ZSWIM5, TOE1, MUTYH, MMACHC, CCDC163, PRDX1, AKR1A1,
NASP, ENSG00000289407, GPBP1L1, KLHL27, MAST2, PIK3R3, POMGNT1, LURAP1, RAD54L, LRRC41, UQCRH, NSUN4, FAAH, DMBX1, MKNK1, MOB3C, ATPAF1, CYP4Z2P, CYP4X1, LINC00853, ENSG00000225506, PDZK1IP1, STIL, CMPK1, TRABD2B,
SPATA6, RPL21P25, BEND5, AGBL4, FAF1, ENSG00000290102, RNF11, TTC39A, TTC39A-AS1, EPS15-AS1, EPS15, OSBPL9, NRDC, KTI12, AL445685.1, ENSG00000285839, TXNDC12, BTF3L4, CC2D1B, AL513218.2, ENSG00000224680, ORC1, PRPF38A, TUT4, COA7,
ZYG11B, ZYG11A, ECHDC2, ENSG00000230953, SCP2, CZIB, CZIB-DT, MAGOH, MAGOH-DT, LRP8, ENSG00000225675, NDC1, YIPF1, IFT25, LRRC42, CDCP2, SSBP3, ACOT11, AC096536.3, DHCR24, ENSG00000233203, AC096536.2, TMEM61, LOC105378736, USP24,
PRKAA2, C8A, DAB1, OMA1, AL035411.3, TACSTD2, MYSM1, JUN, ENSG00000237352, ENSG00000228121, AC093424.1, FGGY, HOOK1, PATJ, ENSG00000271200, USP1, DOCK7, DOCK7-DT, ATG4C, FOXD3, FOXD3-AS1, MIR6068, ALG6, ENSG00000286429, ITGB3BP,
EFCAB7, PGM1, CACHD1, LINC01359, DNAJC6, ENSG00000290094, LEPR, LEPROT, PDE4B, SGIP1, DYNLT5, DNAI4, MIER1, ENSG00000289394, SLC35D1, SERBP1, GADD45A, GNG12, GNG12-AS1, DIRAS3, ARL5AP3, WLS, DEPDC1, DEPDC1-AS1, AL359894.1,
LRRC7, LRRC40, SRSF11, AL353771.1, CTH, PTGER3, AL591463.1, LRRIQ3, FPGT, FPGT-TNNI3K, CRYZ, TYW3, LHX8, ACADM, ENSG00000230863, ST6GALNAC3, AK5, ZZZ3, USP33, MIGA1, RNA5SP21, FUBP1, DNAJB4, AC103591.3, PTGFR,
AL353651.1, ADGRL2, AC117944.1, ENSG00000233008, TTLL7, PRKACB, ENSG00000271576, SAMD13, ENSG00000240520, RPF1, SPATA1, GNG5, ENSG00000289881, LINC01555, SSX2IP, MCOLN2, DNAI3, MCOLN3, SYDE2, C1orf52, BCL10, ENSG00000223653, DDAH1, AC092807.3, CCN1,
ZNHIT6, ODF2L, SH3GLB1, CLCA4-AS1, HS2ST1, SELENOF, LINC01140, LMO4, ENSG00000286758, GTF2B, KYAT3, RBMXL1, GBP3, LRRC8B, AL596214.1, LRRC8C, LRRC8C-DT, ENSG00000271949, LRRC8D, ENSG00000272931, ZNF326, ENSG00000228175, AL161797.1, ZNF644, CDC7,
TGFBR3, BTBD8, RPAP2, GLMN, ENSG00000223896, RPL5, DIPK1A, ENSG00000289544, MTF2, TMED5, CCDC18, FNBP1L, BCAR3, MIR760, AL049796.1, DNTTIP2, GCLM, ENSG00000233482, ARHGAP29-AS1, ABCD3, AC118469.2, F3, SLC44A3, SLC44A3-AS1, ALG14,
TLCD4, TLCD4-RWDD3, RWDD3, RWDD3-DT, PTBP2, AC104453.1, PLPPR5, PLPPR5-AS1, PLPPR4, PALMD, FRRS1, AGL, SLC35A3, AC118553.1, ENSG00000283761, SLC71A1, ENSG00000288826, TRMT13, SASS6, DBT, ENSG00000230287, RTCA, ENSG00000224616, EXTL2, SLC30A7,
AC104506.1, OLFM3, RNPC3, RNPC3-DT, PRMT6, SLC25A24, AL359258.2, ENSG00000280186, PRPF38B, ENSG00000290126, STXBP3, GPSM2, CLCC1, WDR47, TAF13, TMEM167B, TMEM167B-DT, AL356488.2, SCARNA2, ELAPOR1, CFAP276, SARS1, PSRC1, SORT1, PSMA5,
ATXN7L2, CYB561D1, AMIGO1, GNAT2, GSTM4, GSTM3, STRIP1, LOC105378895, SLC6A17, KCNC4, KCNC4-DT, RBM15, RBM15-AS1, LRIF1, AL360270.3, CEPT1, DRAM2, DENND2D, CHI3L2, CIMAP3, RNU6-792P, RAP1A, RNU6-151P, KRT18P57, INKA2,
INKA2-AS1, DDX20, LOC101928718, KCND3, LINC01750, WNT2B, ST7L, CAPZA1, MOV10, TAFA3, LINC01356, ENSG00000224167, SLC16A1, ENSG00000226419, AL390242.1, LRIG2, LRIG2-DT, RPS15P1, MAGI3, PHTF1, PTPN22, DCLRE1B, AP4B1, HIPK1, HIPK1-AS1,
SYT6, TRIM33, BCAS2, DENND2C, NRAS, CSDE1, SIKE1, VANGL1, SLC22A15, MAB21L3, ATP1A1, ATP1A1-AS1, AL136376.1, AL390066.1, CD58, CD2, PTGFRN, AL157904.1, TTF2, CD101-AS1, TRIM45, VTCN1, MAN1A2, SPAG17, LOC105378930,
WARS2-AS1, ZNF697, PHGDH, REG4, RNU1-114P, ENSG00000290121, AC245014.1, NBPF20, RNVU1-31, POLR3C, RNF115, NUDT17, PIAS3, PEX11B, GNRHR2, LIX1L-AS1, RBM8A, ENSG00000280778, ENSG00000289565, LIX1L, AC243547.2, TXNIP, LOC124904613, PRKAB2, ENSG00000180867,
AC242426.2, FMO5, CHD1L, ACP6, RNVU1-7, RNVU1-22, RNVU1-2, MIR6077, RNVU1-3, PDE4DIP, ENSG00000286185, NOTCH2NLC, H2BC19P, H2AC18, ENSG00000290791, H2BC21, BOLA1, H2AC20, H2AC21, MTMR11, OTUD7B, VPS45, ENSG00000285184, PLEKHO1, ANP32E,
RNU2-17P, CA14, AC242988.1, MRPS21, PRPF3, RPRD2, TARS2, FALEC, ENSG00000203804, ENSG00000289457, ENSG00000253047, ENSA, LOC112268239, CTSS, CTXND2, SETDB1, AL590133.1, MINDY1, PRUNE1, BNIPL, C1orf56, CDC42SE1, MLLT11, GABPB2, LYSMD1,
ENSG00000163156, TMOD4, PIP5K1A, ZNF687, ZNF687-AS1, PI4KB, AL391069.3, AL391069.1, SELENBP1, POGZ, CGN, TUFT1, AL365436.2, SNX27, AL391335.1, MRPL9, OAZ3, RORC, C2CD4D, THEM4, AL450992.3, S100A10, AL450992.1, S100A11, TCHHL1,
FLG-AS1, ENSG00000183586, CRCT1, LCE3D, LCE1F, SPRR2A, S100A9, ENSG00000237008, S100A4, CHTOP, ENSG00000271853, AL162258.2, SNAPIN, NPR1, GATAD2B, LOC101928059, DENND4B, ENSG00000289935, CRTC2, MIR6737, SLC39A1, AL358472.4, JTB, JTB-DT, RAB13,
ENSG00000285641, MIR190B, UBAP2L, LTAP1, HAX1, ENSG00000278694, ATP8B2, IL6R, IL6R-AS1, UBE2Q1, ADAR, KCNN3, PMVK, AL451085.1, PBXIP1, SHC1, CKS1B, MIR4258, FLAD1, ENSG00000289103, ZBTB7B, ADAM15, EFNA4, EFNA4-EFNA3, EFNA3,
EFNA1, SLC50A1, DPM3, KRTCAP2, TRIM46, THBS3-AS1, MIR92B, THBS3, MTX1, CLK2, FDPS, RUSC1, RUSC1-AS1, ASH1L, MSTO1, ASH1L-AS1, ENSG00000223503, AL353807.2, DAP3, YY1AP1, ENSG00000203761, GON4L, LOC124904686, KHDC4, ARHGEF2,
ARHGEF2-AS2, UBQLN4, LAMTOR2, MEX3A, PMF1, PMF1-BGLAP, PAQR6, GLMP, TSACC, CCT3, MIR9-1HG, MEF2D, ENSG00000289593, TTC24, NAXE, GPATCH4, AL590666.1, METTL25B, ISG20L2, HDGF, LRRC71, ARHGEF11, ETV3L, ETV3, CD1D,
AL138899.1, CD1B, OR10R1P, PYHIN1, AIM2, OR10J6P, LOC101928264, SNHG28, LOC124904434, TAGLN2, IGSF9, LINC01133, PIGM, AL121987.1, IGSF8, PEA15, DCAF8, DCAF8-DT, COPA, NCSTN, SLAMF7, F11R, TSTD1, ENSG00000270149, USF1
